Organism: Homo sapiens
Source: singleCellBase
Tissue: Dermal fibroblast

Markers, PMID 30982595 (1):
PAX6

Cell type: Ectoderm cells, Dermal fibroblast
Papers: Human Pluripotency Is Initiated and Preserved by a Unique Subset of Founder Cells
